# bicuculline

Organism: Homo sapiens
Source: Probes & Drugs

Targets (18):
- GABRA1 (gamma-aminobutyric acid type A receptor subunit alpha1): biochemical pActivity 4.82
- GABRA2 (gamma-aminobutyric acid type A receptor subunit alpha2): biochemical pActivity 4.82
- GABRA3 (gamma-aminobutyric acid type A receptor subunit alpha3): biochemical pActivity 4.82
- GABRA4 (gamma-aminobutyric acid type A receptor subunit alpha4): biochemical pActivity 4.82
- GABRA5 (gamma-aminobutyric acid type A receptor subunit alpha5): biochemical pActivity 4.82
- GABRA6 (gamma-aminobutyric acid type A receptor subunit alpha6): biochemical pActivity 4.82
- GABRB1 (gamma-aminobutyric acid type A receptor subunit beta1): biochemical pActivity 4.82
- GABRB2 (gamma-aminobutyric acid type A receptor subunit beta2): biochemical pActivity 4.82
- GABRB3 (gamma-aminobutyric acid type A receptor subunit beta3): biochemical pActivity 4.82
- GABRD (gamma-aminobutyric acid type A receptor subunit delta): biochemical pActivity 4.82
- GABRE (gamma-aminobutyric acid type A receptor subunit epsilon): biochemical pActivity 4.82
- GABRG1 (gamma-aminobutyric acid type A receptor subunit gamma1): biochemical pActivity 5.42
- GABRG2 (gamma-aminobutyric acid type A receptor subunit gamma2): biochemical pActivity 4.82
- GABRG3 (gamma-aminobutyric acid type A receptor subunit gamma3): biochemical pActivity 4.82
- GABRP (gamma-aminobutyric acid type A receptor subunit pi): biochemical pActivity 4.82
- GABRQ (gamma-aminobutyric acid type A receptor subunit theta): biochemical pActivity 4.82
- KCNN1 (potassium calcium-activated channel subfamily N member 1): antagonist; biochemical pActivity 4.8
- KCNN2 (potassium calcium-activated channel subfamily N member 2): antagonist; biochemical pActivity 4.6
